# mmu-miR-3102-5p.2-5p

Organism: Mus musculus
Source: DIANA-TarBase v9

Targets supported by HITS-CLIP (6):
- Akap9 (A kinase anchor protein 9)
- Chd7 (chromodomain helicase DNA binding protein 7)
- Met (met proto-oncogene, receptor tyrosine kinase)
- Pdlim5 (PDZ and LIM domain 5)
- Rbms1 (RNA binding motif, single stranded interacting protein 1)
- Zfr (zinc finger RNA binding protein)

Targets supported by qCLASH (1):
- Kcmf1 (potassium channel modulatory factor 1)
